Organism: Homo sapiens
Source: Harmonizome
Significance values for all gene-SNP pairs testing likelihood that SNP affects gene expression

F8A1 (chrX_155671315_C_G_b38; SNP on Chromosome X (Genotype Tissue Expression, rs627797))
UGT2B4 (chr4_69539171_C_A_b38; SNP on Chromosome 4 (Genotype Tissue Expression, rs11734977))
PSMD11 (chr17_32445559_C_T_b38; SNP on Chromosome 17 (Genotype Tissue Expression, rs9900089))
SLC44A2, AP1M2 (chr19_10596297_C_A_b38; SNP on Chromosome 19 (Genotype Tissue Expression, rs150540855))
TMC5, SYT17 (chr16_19382436_C_T_b38; SNP on Chromosome 16 (Genotype Tissue Expression, rs34131563))
GLMP (chr1_156301535_C_T_b38; SNP on Chromosome 1 (Genotype Tissue Expression, rs60418539))
LRRFIP2 (chr3_37192616_T_C_b38; SNP on Chromosome 3 (Genotype Tissue Expression, rs111616429))
ATP6V1E1 (chr22_17589567_A_ACTT_b38; SNP on Chromosome 22 (Genotype Tissue Expression, rs34661208))
ZNF880 (chr19_52377012_C_T_b38; SNP on Chromosome 19 (Genotype Tissue Expression, rs4802926))
FOXS1 (chr20_31861522_C_G_b38; SNP on Chromosome 20 (Genotype Tissue Expression, rs947310))
RFX7 (chr15_56083497_C_T_b38; SNP on Chromosome 15 (Genotype Tissue Expression, rs6493835))
DTX2 (chr7_76451162_A_G_b38; SNP on Chromosome 7 (Genotype Tissue Expression, rs28836522))
DAW1 (chr2_227912222_A_G_b38; SNP on Chromosome 2 (Genotype Tissue Expression, rs3748863))
TDRD6, SLC25A27 (chr6_46680392_A_G_b38; SNP on Chromosome 6 (Genotype Tissue Expression, rs34964632))
QKI (chr6_163394158_C_T_b38; SNP on Chromosome 6 (Genotype Tissue Expression, rs1572434))
CYP4F11 (chr19_15934681_G_C_b38; SNP on Chromosome 19 (Genotype Tissue Expression, rs11879253))
HLA-DQB2 (chr6_32644510_A_G_b38; SNP on Chromosome 6 (Genotype Tissue Expression, rs9273074))
ZFP90 (chr16_68553789_T_A_b38; SNP on Chromosome 16 (Genotype Tissue Expression, rs7203363))
CHRAC1 (chr8_140515939_T_C_b38; SNP on Chromosome 8 (Genotype Tissue Expression, rs4246131))
CYP4F11 (chr19_15912306_C_T_b38; SNP on Chromosome 19 (Genotype Tissue Expression, rs12459933))
ZBTB32, KMT2B (chr19_35733804_A_G_b38; SNP on Chromosome 19 (Genotype Tissue Expression, rs231591))
NUP43 (chr6_149749393_C_G_b38; SNP on Chromosome 6 (Genotype Tissue Expression, rs11155676))
NSUN4 (chr1_46340721_T_C_b38; SNP on Chromosome 1 (Genotype Tissue Expression, rs41293273))
C7orf25 (chr7_42911916_G_A_b38; SNP on Chromosome 7 (Genotype Tissue Expression, rs647117))
ITM2A (chrX_79375538_G_A_b38; SNP on Chromosome X (Genotype Tissue Expression, rs12392563))
NSA2 (chr5_74774228_T_A_b38; SNP on Chromosome 5 (Genotype Tissue Expression, rs6883278))
SLC29A4 (chr7_5284554_GTTA_G_b38; SNP on Chromosome 7 (Genotype Tissue Expression, rs79034962))
SEC16A (chr9_136449343_C_T_b38; SNP on Chromosome 9 (Genotype Tissue Expression, rs11146028))
CCDC90B (chr11_83244050_C_G_b38; SNP on Chromosome 11 (Genotype Tissue Expression, rs61900283))
ARSI (chr5_150277250_C_G_b38; SNP on Chromosome 5 (Genotype Tissue Expression, rs12514354))

Collection: GTEx eQTL 2025
